Disease: ataxia-telangiectasia-like disorder 1
Species: Homo sapiens
Database: Rat Genome Database disease ontology annotations
Description: An autosomal recessive cerebellar ataxia that is characterized clinically by progressive cerebellar degeneration resulting in ataxia and oculomotor apraxia and that has material basis in homozygous or compound heterozygous mutation in the MRE11A gene (MRE11) on chromosome 11q21.
Identifier: DOID:0081384
Synonyms: ATLD1; MRE11-RELATED CONDITION
Parent terms: is a Ataxia Telangiectasia Like Disorder
Evidence codes: IAGP association of genotype and phenotype

Genes annotated directly (1):
- MRE11 (MRE11 double strand break repair nuclease): IAGP from ClinVar; IAGP from OMIM; IAGP from ClinVar PMID:10612394; 17 more
